response to electrical stimulus
Bos taurus, Gene Ontology annotations

Any process that results in a change in state or activity of a cell or an organism (in terms of movement, secretion, enzyme production, gene expression, etc.) as a result of an electrical stimulus.

Identifier: GO:0051602
Parent terms: is a response to abiotic stimulus
Child terms with annotated genes: response to electrical stimulus involved in regulation of muscle adaptation (1); cellular response to electrical stimulus (2)
Aspect: biological process
Evidence codes: IDA direct assay; IEA electronic annotation; ISS sequence or structural similarity

Genes annotated directly (3):
- IGF1 (insulin like growth factor 1): involved in, IDA (happens during lactation) PMID:12487451
- PRICKLE1 (prickle planar cell polarity protein 1): involved in, IEA
- RAB3A (RAB3A, member RAS oncogene family): involved in, ISS

Further genes annotated to more specific terms (3):
- MYOG (myogenin)
- NEUROD2 (neuronal differentiation 2)
- PALM (paralemmin)
